ISTMES1 PLEURA
Homo sapiens, Enrichr library Cancer Cell Line Encyclopedia

Set type: genes highly expressed in a cancer cell line relative to other lines
Resource: https://portals.broadinstitute.org/ccle/home

Genes (94):
SEPTIN4, ABI3BP, ADAM33, ADGRB1, ALDH1A2, ALKAL2, AMPH, ANKRD30B, ANKRD37, AQP11, ARSI, ATG2B, ATP2C1, BDKRB1, BNC1, CADM3, CCDC85A, CCNA1, CDH4, CPNE7, CRB2, CTAGE1, CX3CR1, ESYT3, FAM53A,
FNDC1, FOLR3, FPR1, FRMPD4, GABRA5, GDF5, GJA5, HCN4, INSYN1, KCNC4, KCNMA1, LACTB, LINC00299, LINC00304, LINC02901, LINC02905, LMO4, LOC100130856, LOC100505622, LOC100505639, LOC100506012, LOC100506582, LOC100506929, LOC100507632, LOC152742,
LOC255167, LOC643085, MAP3K14, MGARP, MMP15, MOK, MRGPRF, NALCN, NEBL, NPPB, NRK, OXTR, PACS2, PKD1L1-AS1, PLEKHH2, PLXDC1, PRPS1, PSG9, RAD18, SARM1, SAYSD1, SBSPON, SHISAL1, SILC1, SMPD3,
SSTR1, STAM, SYNDIG1, TBCE, TMEM132B, TMEM132D, TMEM151A, TMEM37, TRIM58, TSNARE1, UBTD1, UPK3B, UQCR11, VGLL3, VIT, VTN, WNT2B, ZNF674, ZNF80
